GO term: protein K11-linked ubiquitination
Species: Aspergillus nidulans FGSC A4
Database: Gene Ontology annotations
Description: A protein ubiquitination process in which ubiquitin monomers are attached to a protein, and then ubiquitin polymers are formed by linkages between lysine residues at position 11 of the ubiquitin monomers. K11-linked polyubiquitination targets the substrate protein for degradation. The anaphase-promoting complex promotes the degradation of mitotic regulators by assembling K11-linked polyubiquitin chains.
Identifier: GO:0070979
Parent terms: is a protein polyubiquitination
Aspect: biological process
Evidence codes: IBA biological aspect of ancestor

Genes annotated directly: involved in, IBA (4):
- ANIA_00905 (putative anaphase-promoting complex component Cut20/Apc4)
- ANIA_04735 (putative anaphase-promoting complex subunit Apc5)
- ANIA_10258 (anaphase promoting complex subunit 2)
- bimE
